# Progressive Cone Dystrophy (Without Rod Involvement)

Organism: Homo sapiens
Source: Harmonizome dataset DisGeNET Gene-Disease Associations
Set type: disease
Association: gene-disease associations curated from genetic association studies
Measurement: genetic association by data aggregation from genome-wide association and other genetic association studies

Genes (9):
KCNV2 PRPH2 MKKS GNAT2 GUCA1A ABCA4 PDE6C CACNA1F CNGB3

Link: https://www.disgenet.org/browser/0/1/0/C0271092
